Organism: Homo sapiens
Source: KEA3, STRING library
Content: functional partners from STRING

Associated proteins (740):
WWP1, PTCH1, MYO5A, TYMS, HSD3B1, PI4K2A, DDX10, UBE3C, LIN7C, PPP1CC, STK11, CDH1, ROM1, CCNE1, PALS1, ADCY8, WNT2B, CDH17, KDM1A, YOD1, RAC2, TP63, PPP1CB, MAST1, GSN,
SMAD5, THUMPD1, CCP110, CSNK1E, LEF1, CD44, POMC, WWTR1, SLC38A2, PRRG2, HNF4A, SNAI3, LZTS2, PRP4K, ARIH1, DOCK2, SMAD4, CDH13, RABGAP1, ROCK1, HOXB3, DLX5, RCAN3, CCDC181, HNRNPM,
FGFBP1, RASSF10, LPL, CDKN1A, FAU, EPHX1, SETD1A, CNTROB, MOB3B, KIF1B, PPP1R12A, MYO5C, PPP1R11, SUFU, NFKB1, SCRT1, MAP4K4, FOXL2, HERC3, AXIN2, NIPBL, CRB3, AREL1, OSBP, CYP19A1,
RASSF2, E4F1, TBC1D31, ZNF280D, MAP3K11, DLG1, APOB, FMN1, XPO6, CLSPN, ZNF148, A1BG-AS1, FGF1, NMNAT2, PPP1CA, TM4SF19, CCNA2, HERC5, AEBP2, NEDD4, NUAK2, TJP2, HOXA9, RHOC, NOG,
LIM2, MEN1, WWC1, NEDD9, RASSF1, SIKE1, MOB3A, PPP6R3, WWOX, BIRC2, RERE, CCDC120, ITPKB, TBX5, MYO9A, ALPP, MDC1, DICER1, SLC1A7, DTYMK, NEDD4L, IGF2, CD5, INCENP, XPA,
SLC38A1, FSHR, INAVA, RECK, INS, SLC1A2, SNAI1, CDH2, RNF146, SLC38A4, SLC1A5, KRTAP5-9, EZH2, CDC26, BUB1B, CDK18, XPO5, RIF1, YWHAB, WNT4, BDP1, FOXO3, RASSF6, SIAH2, ARID2,
BCL2L11, CEP192, AR, CUX1, ITGB2, FHOD3, MAP4K2, LPAR1, RUNX2, LBR, TSPAN9, IL10, LPAR2, GSTM1, WNT5A, DDX55, ZSWIM5, ASCC1, CGN, G6PC1, RHOA, SOX9, STK38, MAP4K1, TTBK2,
CNKSR1, KRAS, SOX4, ATP12A, WNT5B, ANLN, KATNA1, PARD3B, GLI1, AFDN, BRCA2, MDM2, PFKP, HIPK2, SMARCC1, CDC14A, FKBP2, SAV1, PUM2, VRK2, SLC37A4, TCF7, NR5A2, SIK1, MEX3B,
DCAF1, CAV1, LONRF1, RASSF7, ERBB3, SCRT2, SMC5, ARPC3, STK26, YY1AP1, FAT1, DPYD, VASP, CTNNA3, SMARCC2, WBP2, MCAT, SPAG6, NSUN6, FEZ1, CSNK1A1L, PRL, CDX2, TESK1, TNIK,
HOXA10, PTPN14, LGALS4, LPP, SMURF1, STAR, DKK1, HSP90AB1, CDKN1B, SIAH1, CDK14, ATP4A, MYC, UBR5, GDF9, RDX, RASSF3, SHH, EPRS1, CDKN2A, TBCK, CLIC1, VSX2, MOB1B, PFN2,
ANKHD1, HOXB4, HSP90AA1, CCNA1, SNX4, CDK2, FSIP2, RAB35, ARHGAP17, HACE1, MYCN, RHOBTB2, SOX8, HECW1, CDC20, NCOA6, MTDH, FZD1, GLI2, TAB2, ERBB2, PAX3, PLEKHG5, TP53BP2, PPP1R16B,
STRN, FBXW7, BCAR1, OFD1, PTEN, TAOK1, TEAD2, APC, TEF, SOX2, MYOG, MYSM1, FRMD4B, CDK3, BUB1, EGF, FSTL5, SIK3, RACGAP1, PKP4, TP53TG5, AMOTL1, PABPN1, MYO3A, FAM117B,
FAT3, SF1, CDC14B, LATS2, GPR68, JAG1, CSNK1G3, LPAR4, EIF4E2, MSH2, VPS72, ASH1L, EP300, PPP1R13B, CNTRL, FN1, CREBRF, MPDZ, CDKN1C, TJP1, JUN, MPHOSPH10, AMOT, MOB2, SPP1,
MAGI2, BIRC5, ZMYM4, NF2, LASP1, DSCAML1, SNAI2, TAOK2, CALCA, DDX31, UBE2E1, FAT4, RCAN1, NT5M, GON4L, GNAQ, FJX1, WBP2NL, MTOR, FGF2, DIAPH1, MST1, CCNJL, MSN, RAP2B,
ERBB4, TEAD3, STK38L, CSK, PLK1, PPM1A, CD8A, RAPGEF6, VRK3, FBXL7, PTDSS1, RABGAP1L, FGF8, F7, RET, SMAD3, MAPK8, VAV1, PCMT1, AURKB, HECTD2, CCNF, CDC25B, INSC, HMMR,
CAPZB, BMI1, WWC3, MRPL57, YAP1, CRB1, LLGL2, EMX1, CCN1, FRMD1, CCND1, PPA1, DSCAM, MYCT1, CDC42, UBE3B, TNFAIP8, CDK17, DVL1, JUND, DYRK1A, WTIP, SLC18A2, AREG, GAPDH,
FSIP1, MAD2L1, SLC1A4, STAT3, ESR1, PKN2, CDK4, DLG2, TEAD4, GAST, ANXA5, LIMK1, CABYR, CCNG1, STK25, PCM1, FAM149A, DCHS2, RC3H2, TP53, UBR2, ECT2, DCAF7, APOE, AHNAK,
CBX8, FTH1, B2M, MYH10, CCN5, ITPKC, ENY2, WWP2, PPP6C, MOB4, CBX7, IFNG, CBX4, CCNE2, F10, CDK16, UBE2N, CSNK1D, HCCS, CHKA, DNMT3B, MAST2, PPM1B, PLEKHA5, MYO1G,
ALB, RADIL, ASPM, SLC3A2, HECTD1, SMAD2, RHOBTB1, FCGR2A, DCHS1, STK24, WNT3, KIAA0513, CFL1, MOB3C, AJUBA, STK4, LIFR, YARS1, PXN, FAT2, UST, FOXM1, STRIP1, EXOC5, CDC73,
ARHGAP5, CDK1, DYM, AKT1, RBL2, NEK2, ANKRD1, LARP4, PYGM, CDK15, TNF, TTBK1, MYO19, AFP, BAP1, NYNRIN, UBE2I, DYRK1B, GFER, DGCR8, REM1, FHIT, EI24, PAEP, LMNB1,
CEP55, RAP2A, MOB1A, ATP8A1, GAS7, STK3, SERPINA1, MAP4K5, ATP8A2, GCG, SIRT1, MAGI3, RASSF8, APCDD1L, MYO3B, DDX18, STRADA, PARD3, TP53AIP1, WNT9A, AXIN1, ARHGEF18, NMNAT1, TM7SF3, ARAF,
NUAK1, TEN1-CDK3, PFKFB1, HTRA2, HIPK3, ATF4, ITPA, XPO1, NR5A1, NHERF1, HOXA7, CDK6, LGR5, ARHGAP29, WHR1, ZEB1, AKAP4, CHD9, CNTLN, AK7, MAP4K3, RAB11FIP2, USP9X, SMURF2, RELA,
ATN1, BCL2L1, HERC4, PFKM, CRIP1, APOA1, CHD1, LIMD1, FOSL1, ENTR1, VCL, HRAS, FRMD6, TRARG1, IL2, WNT1, CFH, JAK2, SCRIB, SKP2, STRIP2, TXNDC9, SRC, FOXO1, NANOG,
PIK3CA, PARD6G, CHRM1, TIGAR, POU5F1, SCGB1A1, EIF4EBP1, CBX6, TRIP6, EZR, IQCB1, S100B, ASPHD1, MYF6, CUL5, IGF2R, AXL, NOTCH2, VGLL4, BMP4, ERBIN, MATK, RASSF5, MARK2, MARK1,
SMAD7, CDHR4, COX8A, CAPN1, NPHP4, SST, SIK2, ROCK2, NOTCH1, HECW2, FRMD4A, KIF23, BTRC, PPP1R16A, ZYX, TFCP2, CTXN3, RHOD, DLG5, DOCK6, THBS1, WNT9B, NMNAT3, PFKFB4, RAF1,
LPAR3, NOS1AP, PARD6B, KIAA1549, RAC1, PFKFB2, KIRREL1, POLR2B, DHCR7, HUWE1, HEMGN, VRK1, CALD1, TRIP12, VGLL1, CBX2, RASIP1, LRP6, TWSG1, WNT2, HIPK1, POLR3B, FGFR1OP2, MOAP1, GBX2,
H3-7, POLR1B, USP28, AKAP12, FIZ1, ADH1C, RCAN2, SCT, WWC2, TBL1X, HECTD3, KRTAP5-5, ITCH, DDN, SYNPO2, BBC3, MAGI1, PLEKHA7, MAP1S, WNT3A, SLK, MLLT1, TSPAN4, CCNB1, TBL1XR1,
MYOD1, MARK4, TEAD1, UBE3A, AVP, TP73, EXOC1, MARK3, BAG3, TM7SF2, GNA11, FOS, CAMTA1, SLC67A1, KL, KLF2, SCHIP1, ROPN1, DOCK8, TAFAZZIN, YES1, TERT, SLC38A6, PARD6A, CCN2,
RAP2C, TAOK3, SLC38A3, ABL1, SERPING1, ATM, ANAPC1, SLMAP, MAGIX, NRK, ARPC1A, BRCA1, ILK, XIAP, DYRK4, CTNNA1, PATJ, EGFR, HERC6, RAG2, CASP3, ZNF248, EZH1, PTH, SMARCA5,
CSNK1A1, STAG2, MINK1, ARL14EP, PPIL4, NF1, LNX1, CTNNB1, DROSHA, GPR26, CUL4A, MYO5B, CDC25A, DVL2, AMOTL2

Kinase: LATS1 (large tumor suppressor kinase 1)
